# regulation of protein localization

Organism: Drosophila melanogaster
Source: Gene Ontology annotations
Aspect: biological process
Evidence codes: IBA biological aspect of ancestor; IDA direct assay; IMP mutant phenotype

Any process that modulates the frequency, rate or extent of any process in which a protein is transported to, or maintained in, a specific location.

Genes annotated directly (19):
- crb (crumbs): involved in, IMP PMID:22105348
- Orco (Odorant receptor co-receptor): involved in, IMP PMID:24821794
- Su(dx) (Suppressor of deltex): involved in, IMP PMID:15620650
- ft (fat): involved in, IMP PMID:25107277
- aurA (aurora A): involved in, IMP PMID:25484294
- gw (gawky): involved in, IMP PMID:19383769
- jar (jaguar): involved in, IMP PMID:12432073
- ATP8B (ATPase 8B): involved in, IMP PMID:24821794
- Cdk1 (Cyclin-dependent kinase 1): involved in, IMP PMID:12105185
- Cby (Chibby): involved in, IMP (has input unc) PMID:22508513
- Ran (Ran): involved in, IMP PMID:22024168
- Galphai (G protein alpha subunit i): involved in, IMP PMID:17726110
- Fbxl7 (F-box and leucine-rich repeat protein 7): involved in, IMP PMID:25107277
- cno (canoe): involved in, IDA PMID:22024168; IMP PMID:22024168
- prd1 (pruning defect 1): involved in, IBA
- CG14020 (uncharacterized protein): involved in, IBA
- Evi5 (Ecotropic viral integration site 5): involved in, IDA PMID:22778279
- Ptp61F (Protein tyrosine phosphatase 61F): involved in, IDA PMID:17804420
- Abl (Abl tyrosine kinase): involved in, IDA PMID:17804420

Further genes annotated to more specific terms (91):
AdipoR, Akap200, Akh, Aladin, Apc, apn, Apt1, Asap, Bdbt, bic, CaMKII, CG13409, CG13920, CG32069, CG5445, CG6454, CG6567, Crag, dally, dgrn, dlp, dor, Edem1, Erk7, Fam92,
GABA-B-R2, Gapvd1, Haspin, Herc4, hh, Hip14, Hrs, JhI-21, Klp61F, Klp64D, larp, Lnk, mbo, Mer, Mgtor, mir-8, Moe, mop, Mps1, Nup154, Nup214, Nup358, O-fut1, p53, Pak,
Parp1, PICK1, pros, Ptpa, Rab1, Rab11, Rab2, Rab23, Rab35, RanBPM, rdx, rempA, Rep, rho, rho-5, rho-7, ru, S, S6kII, sdt, sel, sgg, smo, Snx3, sona,
spoon, SrpRalpha, Stacl, Su(var)205, Sumo, Svip, tamo, teq, tim, Tom7, tsr, Ttd14, unc-104, Vps35, wls, wts

Identifier: GO:0032880
Synonyms: regulation of cellular protein localisation; regulation of cellular protein localization; regulation of protein localisation
Parent terms: is a regulation of localization
Regulates: regulates intracellular protein localization
Child terms with annotated genes: regulation of establishment of protein localization (61); regulation of protein localization to nucleus (14); regulation of protein localization to spindle pole body (1); regulation of protein localization to synapse (1); regulation of protein localization to mitochondrion (4); negative regulation of protein localization (14); positive regulation of protein localization (54); regulation of protein localization to cell periphery (13); regulation of asymmetric protein localization involved in cell fate determination (1); regulation of protein localization to kinetochore (1); regulation of protein localization to membrane (17); regulation of protein localization to endoplasmic reticulum (1); regulation of protein localization to chromatin (2); regulation of protein localization to endosome (2); regulation of protein localization to cell surface (3)
